Gene set: BL9178 (GNB2L1)
Species: Homo sapiens
Database: Harmonizome dataset NURSA Protein Complexes
Set type: protein complex
Association: protein-protein complex associations by identification of protein in complex recovered using IP-MS
Measurement: protein complex by immuno-precipitation followed by mass spectrometry

Genes (51):
PHF21A GOLGB1 HSP90AB1 ELAVL2 DLST RPA1 HSPA1B SNU13 RPA2 KDM1A TUBB CUEDC2 RCOR1 FHL3 HSPA8 DIAPH2 RFC4 LARGE2 TUBB2A ARHGAP33 IL1B TUBB6 GAPVD1 TUBA3E XRCC6
CLIP4 HDAC1 DCD CWF19L2 HMG20B HK2 RPL30 MYH9 LMNA RFC2 ARL11 PHGDH RUVBL2 RAB4A DIABLO RFC3 RPA3 LOC100130283 TOP2A BIRC6 RFC5 TPPP3 AFG2A TUBB4B LRRC75A
HSPA5
